Organism: Homo sapiens
Source: TFLink, small-scale evidence

Targets (1):
- REST (RE1 silencing transcription factor): inferred by curator [TRRUST]; PMID 23178126, 29087512

Transcription factor: ZNF335 (zinc finger protein 335)
